Organism: Mus musculus
Source: miEAA, GO Annotations indirect mature

microRNAs (4):
- mmu-miR-466f-3p
- mmu-miR-466n-3p
- mmu-miR-467f
- mmu-miR-669m-3p

microRNA set: negative regulation of cell development (GO:0010721)
